Set: T60-Adrenal Female 2W
Species: Rattus norvegicus
Database: Enrichr library MoTrPAC 2023
Set type: genes responding to endurance training in rat tissues
Resource: https://motrpac-data.org/

Up-regulated or higher (93):
F11r, Spag4, Sh3bp1, Wls, Igf1, Mmp2, Zswim5, Slit2, Ankrd6, Adamts3, Syce1l, Mmp14, Wdr11, Mon1b, Srcin1, Sprn, Hsd11b2, Dcaf12l1, Arsb, AABR07035218.1, Vwa5a, Pdyn, Sharpin, Rybp, Gramd1a,
Vopp1, Col4a4, Baalc, Nectin2, Rogdi, Ccn3, Me2, Cyb5r3, Spetex2l2, Nol6, Dnm3, Slc39a8, Olfml2b, Ptgfrn, Synpo, Slc41a2, Mmd2, Tmed3, Mta3, Akt1, Sccpdh, F2r, Fggy, Cyp27a1, Vegfc,
Tmtc4, Il4r, Hnrnpab, Grb10, Ikzf4, Ddah1, Greb1, Dcps, Fam149a, Map3k7, Cpt1a, Il1rap, Clic2, Septin6, AABR07016141.1, Galnt2, Cracr2b, Poc1b, Hectd4, Vnn1, Serpina1, Abca3, Sypl1, Gaa, Eogt,
Serpina11, Sphk1, Entpd4, Cers6, Ephb6, Rph3al, Cmtm6, Fam20a, Cask, Ntn5, Igsf11, Smarca1, Girdinl1, Slc27a3, Cnn3, Plxnb2, Cenpv, M6pr

Down-regulated or lower (85):
- Hspa12b (heat shock protein family A (Hsp70) member 12B)
- Heg1 (heart development protein with EGF-like domains 1)
- Fxyd7 (FXYD domain-containing ion transport regulator 7)
- Gsta4 (glutathione S-transferase alpha 4)
- Cd34 (CD34 molecule)
- Adss1 (adenylosuccinate synthase 1)
- Slc40a1 (solute carrier family 40 member 1)
- Chp1 (calcineurin-like EF-hand protein 1)
- Pigg (phosphatidylinositol glycan anchor biosynthesis, class G)
- Mmrn2 (multimerin 2)
- Slc16a11 (solute carrier family 16, member 11)
- Slc24a3 (solute carrier family 24 member 3)
- Afap1l1 (actin filament associated protein 1-like 1)
- Prcp (prolylcarboxypeptidase)
- Tpi1 (triosephosphate isomerase 1)
- Pim3 (Pim-3 proto-oncogene, serine/threonine kinase)
- Ets1 (ETS proto-oncogene 1, transcription factor)
- LOC100360087 (ferritin light chain 1-like)
- Arhgap29 (Rho GTPase activating protein 29)
- Fam241a (family with sequence similarity 241 member A)
- AABR07030091.1
- Ckb (creatine kinase B)
- Mcf2l (MCF.2 cell line derived transforming sequence-like)
- Phf5a (PHD finger protein 5A)
- Map1lc3a (microtubule-associated protein 1 light chain 3 alpha)
- Fahd1 (fumarylacetoacetate hydrolase domain containing 1)
- Nr0b2 (nuclear receptor subfamily 0, group B, member 2)
- Fnta (farnesyltransferase, CAAX box, subunit alpha)
- Hk2 (hexokinase 2)
- Adora2a (adenosine A2a receptor)
- Ppp2r2c (protein phosphatase 2, regulatory subunit B, gamma)
- Pkn2 (protein kinase N2)
- Aldh5a1 (aldehyde dehydrogenase 5 family, member A1)
- Fabp1 (fatty acid binding protein 1)
- Tspan12 (tetraspanin 12)
- Rasl12 (RAS-like, family 12)
- Mecom (MDS1 and EVI1 complex locus)
- Il16 (interleukin 16)
- Fgd2 (FYVE, RhoGEF and PH domain containing 2)
- Apol3l1 (apolipoprotein L3 like 1)
- AC096809.1
- LOC102549408 (uncharacterized LOC102549408)
- Cebpg (CCAAT/enhancer binding protein gamma)
- Asns (asparagine synthetase (glutamine-hydrolyzing))
- Fam131a (family with sequence similarity 131, member A)
- Ankh (ANKH inorganic pyrophosphate transport regulator)
- Zfp84 (zinc finger protein 84)
- Gfod1 (Gfo/Idh/MocA-like oxidoreductase domain containing 1)
- AABR07001389.1
- Rassf9 (Ras association domain family member 9)
- Shc1 (SHC adaptor protein 1)
- Dcun1d3 (defective in cullin neddylation 1 domain containing 3)
- Rap1gap (Rap1 GTPase-activating protein)
- Adarb1 (adenosine deaminase, RNA-specific, B1)
- Elovl6 (ELOVL fatty acid elongase 6)
- Adamts14 (ADAM metallopeptidase with thrombospondin type 1 motif, 14)
- Angptl8 (angiopoietin-like 8)
- Gcgr (glucagon receptor)
- Mgll (monoglyceride lipase)
- Cs (citrate synthase)
- Pla2g12a (phospholipase A2, group XIIA)
- F2rl1 (F2R like trypsin receptor 1)
- Pik3c2b (phosphatidylinositol-4-phosphate 3-kinase, catalytic subunit type 2 beta)
- Naalad2 (N-acetylated alpha-linked acidic dipeptidase 2)
- Esrrg (estrogen-related receptor gamma)
- Fnip2 (folliculin interacting protein 2)
- Sort1 (sortilin 1)
- Fabp5 (fatty acid binding protein 5)
- Ppp1r15b (protein phosphatase 1, regulatory subunit 15B)
- Podxl (podocalyxin-like)
- Adam15 (ADAM metallopeptidase domain 15)
- Tmem64 (transmembrane protein 64)
- Cep85l (centrosomal protein 85-like)
- Pank1 (pantothenate kinase 1)
- Peli1 (pellino E3 ubiquitin protein ligase 1)
- Tm6sf2 (transmembrane 6 superfamily member 2)
- Adcy6 (adenylate cyclase 6)
- Fbxo32 (F-box protein 32)
- Hoxa5 (homeo box A5)
- Prag1 (PEAK1 related kinase activating pseudokinase 1)
- Mylip (myosin regulatory light chain interacting protein)
- Enpep (glutamyl aminopeptidase)
- Hycc2 (hyccin PI4KA lipid kinase complex subunit 2)
- LOC134481589 (glyceraldehyde-3-phosphate dehydrogenase-like)
- Rarg (retinoic acid receptor, gamma)
